# TG(22:6(4Z,7Z,10Z,13Z,16Z,19Z)/20:4(8Z,11Z,14Z,17Z)/o-18:0)

Organism: Homo sapiens
Source: Harmonizome dataset HMDB Metabolites of Enzymes
Set type: metabolite
Association: protein-metabolite associations by manual literature curation
Measurement: association by literature curation

Genes (34):
APOC3 PNPLA3 CES1 CD36 CPT1A PLB1 MOGAT2 LPL DGAT1 APOA4 APOE LIPA CPT1B MOGAT1 MGLL LIPC SLC27A1 LIPG APOA1 MOGAT3 LIPF APOA5 APOB PNPLA4 CPT2
DGAT2 P4HB MTTP LIPE PNLIP PNLIPRP1 CEL PNLIPRP2 CETP

Link: http://www.hmdb.ca/metabolites/HMDB55944
